Disease: adult-onset type II citrullinemia
Species: Xenopus laevis
Database: Alliance of Genome Resources disease annotations
Description: A citrullinemia characterized by the sudden onset of various neuropsychologic symptoms such as disorientation, abnormal behavior, convulsions, and coma due to hyperammonemia that has material basis in homozygous or compound heterozygous mutation in the SLC25A13 gene on chromosome 7q21.
Identifier: DOID:0070342
Synonyms: AACD; Adult-Onset Citrullinemia Type 2; CDAA; citrin deficiency, adolescent- or adult-onset; CTLN2; Late-Onset Citrullinemia
Parent terms: is a Citrullinemia Type 2
Evidence codes: IEA electronic annotation

Associated genes (2):
- slc25a13.L (solute carrier family 25 member 13 L homeolog): implicated via orthology, IEA based on SLC25A13 (Hsa)
- slc25a13.S (solute carrier family 25 member 13 S homeolog): implicated via orthology, IEA based on SLC25A13 (Hsa)
